glycerol-3-phosphate biosynthetic process
Candida albicans SC5314, Gene Ontology annotations

The chemical reactions and pathways resulting in the formation of glycerol-3-phosphate, a phosphoric monoester of glycerol.

Identifier: GO:0046167
Synonyms: glycerol-3-phosphate anabolism; glycerol-3-phosphate biosynthesis; glycerol-3-phosphate formation; glycerol-3-phosphate synthesis
Parent terms: is a glycerol-3-phosphate metabolic process; is a organophosphate biosynthetic process; is a carbohydrate derivative biosynthetic process
Aspect: biological process
Evidence codes: IBA biological aspect of ancestor

Genes annotated directly (1):
- GUT1 (glycerol kinase): involved in, IBA
